GO term: mesoderm migration involved in gastrulation
Species: Xenopus tropicalis
Database: Gene Ontology annotations
Description: The migration of mesodermal cells during gastrulation to help establish the multilayered body plan of the organism.
Identifier: GO:0007509
Parent terms: is a mesodermal cell migration; is a cell migration involved in gastrulation; is a tissue migration; part of mesoderm formation
Aspect: biological process
Evidence codes: ISS sequence or structural similarity

Genes annotated directly (2):
- cxcl12 (C-X-C motif chemokine ligand 12): acts upstream of or within, ISS
- cxcr4 (C-X-C motif chemokine receptor 4): acts upstream of or within, ISS
